Organism: Caenorhabditis elegans
Source: Alliance of Genome Resources curated wild-type expression

Genes expressed here (15):
- ceh-13 (Homeobox protein ceh-13): (Nematoda Life Stage, in situ reporter) PMID:11820809
- glp-1 (glp-1/Notch intracellular domain): (Nematoda Life Stage, immunohistochemistry) PMID:8168128
- inx-3 (Innexin-3): (Nematoda Life Stage, immunohistochemistry) PMID:12679112
- lit-1 (Serine/threonine kinase NLK): (Nematoda Life Stage, in situ reporter) PMID:15066285
- mes-3 (Polycomb protein mes-3): (Nematoda Life Stage, immunohistochemistry) PMID:11729149
- mrg-1 (Mortality factor related protein 1): (Nematoda Life Stage, immunohistochemistry) PMID:17215300
- ngn-1 (Helix-loop-helix protein ngn-1): (Nematoda Life Stage, in situ reporter) PMID:32273286
- nhr-2 (Nuclear hormone receptor family member nhr-2): (Nematoda Life Stage, immunohistochemistry) PMID:9133437
- plp-1 (Transcriptional activator plp-1): (Nematoda Life Stage, immunohistochemistry) PMID:19084000
- scc-1 (Sister chromatid cohesion protein 1): (Nematoda Life Stage, immunohistochemistry) PMID:12808038
- sdz-33 (F-box associated domain-containing protein sdz-33): (Nematoda Life Stage, in situ reporter) PMID:15581881
- sdz-36 (SKN-1 Dependent Zygotic transcript): (Nematoda Life Stage, in situ reporter) PMID:15581881
- sdz-4 (F-box domain-containing protein): (Nematoda Life Stage, in situ reporter) PMID:15581881
- sun-1 (Sun domain-containing protein 1): (Nematoda Life Stage, immunohistochemistry) PMID:15100407
- wee-1.1 (Membrane-associated tyrosine- and threonine-specific cdc2-inhibitory kinase wee-1.1): (Nematoda Life Stage, in situ reporter) PMID:25181289; (Nematoda Life Stage, RNA in situ) PMID:10209262

Structure: ABarp
embryonic cell
Identifier: WBbt:0006653
Parent terms: is a embryonic cell
